Organism: Homo sapiens
Source: Harmonizome dataset HuGE Navigator Gene-Phenotype Associations
Set type: phenotype
Association: gene-phenotype associations by automated GWAS curation
Measurement: genetic association by text-mining

Genes (22):
AGTR1, FGB, MMP3, SERPINE1, ADRB2, F7, LTA, NPPA, SCNN1A, SELE, ITGB3, TTC7A, ITGA2, GNB3, AGT, F5, TNF, ICAM1, F2, MTHFR, NOS3, ADD1

Gene list: Intestinal Atresia
